positive regulation of deadenylation-independent decapping of nuclear-transcribed mRNA
Macaca mulatta, Gene Ontology annotations

Any process that activates or increases the frequency, rate or extent of deadenylation-independent decapping of nuclear-transcribed mRNA.

Identifier: GO:1901835
Synonyms: activation of deadenylylation-independent decapping; positive regulation of deadenylylation-independent decapping; up regulation of deadenylation-independent decapping of nuclear-transcribed mRNA; up regulation of deadenylylation-independent decapping; up-regulation of deadenylation-independent decapping of nuclear-transcribed mRNA; up-regulation of deadenylylation-independent decapping
Parent terms: is a positive regulation of mRNA catabolic process; is a regulation of deadenylation-independent decapping of nuclear-transcribed mRNA
Regulates: positively regulates deadenylation-independent decapping of nuclear-transcribed mRNA
Aspect: biological process
Evidence codes: IEA electronic annotation

Genes annotated directly (1):
- ZFP36 (ZFP36 ring finger protein): involved in, IEA
